# TGFBR2 (transforming growth factor beta receptor 2)

Organism: Homo sapiens
Source: KEA3, PhosphoSitePlus 2021 library
Content: substrates from PhosphoSitePlus

Substrates (4):
TGFBR2, ENG, USP2, TGFBR1
